Organism: Mus musculus
Source: Mouse Genome Informatics, Mammalian Phenotype annotations of single-gene genotypes

Genes whose perturbation gives this phenotype (3):
- Nfatc1 (nuclear factor of activated T cells, cytoplasmic, calcineurin dependent 1): Nfatc1<tm1Mak>/Nfatc1<tm1Mak> PMID:9515963
- Plce1 (phospholipase C, epsilon 1): Plce1<tm1Tkat>/Plce1<tm1Tkat> PMID:15743817
- Sox4 (SRY (sex determining region Y)-box 4): Sox4<tm1.1Vlf>/Sox4<tm1.1Vlf> PMID:18064674

Further genes annotated to more specific terms (2):
Adam19, Hbegf

Phenotype: abnormal semilunar valve development
anomaly in the progression of a semilunar valve over time, from its formation to the mature structure
Identifier: MP:0031553
Synonyms: abnormal semi-lunar valve development
Parent terms: is a abnormal semilunar valve morphology; is a abnormal heart valve development
Child terms with annotated genes: abnormal aortic valve development (1); abnormal pulmonary valve development (2)
